# FIGLA (folliculogenesis specific bHLH transcription factor)

Organism: Homo sapiens
Source: ChEA3 tissue library, lung
Content: genes co-expressed with the factor in samples of this tissue

Co-expressed genes (300):
RP11-168P6.2, RP11-648M2.1, ZNF114P1, RP11-684B2.5, TUBB4BP5, RP11-390F10.3, FAM90A18, FAM90A19, RP11-380I10.3, RP11-326A19.2, WBP1LP11, OR2T12, FTLP13, ARL2BPP8, RP11-88L20.1, OR13A1, OR10G4, AC136352.1, PCNPP2, RP11-529A4.15, RP3-431A14.4, C16orf78, RP11-179G8.1, C1QL1P1, OR51L1,
GLUD1P9, KRTAP25-1, AP000403.3, RP11-344N17.11, NDUFS5P4, FATE1, RP11-282M24.1, THEMIS3P, OR2AP1, RP11-768G3.1, RP11-16P20.2, HIRAP1, TRIM60P15, PIGPP4, AC090954.5, ZNF646P1, VN2R3P, RP11-192B18.1, OR6C3, LYPLA1P1, SSX8P, MTND1P28, OR2T6, CKS1BP5, AC005255.6,
FTHL17, GFRA4, PDHA2, RP11-182E14.1, ABHD17AP9, MAPRE1P3, RP11-534P19.1, USP17L27, USP17L28, USP17L29, USP17L30, RP4-591B8.3, OR7E160P, RP11-402P6.2, RPSAP68, C11orf40, OR5T3, OR4L1, RP11-534I8.1, SAGE3P, RP11-366M4.19, B3GALNT2P1, LIPT1P1, RP11-344N17.9, MTND3P13,
IQCF4P, KRTAP8-3P, LONRF2P2, RP11-399F4.1, UQCRC2P1, NXPE2P1, ABCB10P3, PCNAP1, CTD-2613O8.1, BTF3P14, RP11-342M1.6, SLC20A1P3, RPL32P35, KLK15, MAGEE2, FABP3P2, RP11-501H19.2, MTND1P24, FMO10P, CH507-254M2.5, RP11-325M4.2, RP11-468N14.5, PCBP2P3, SNX18P5, RP11-126O22.9,
OR11H2, MARK2P13, P2RY10BP, OR5BM1P, RP11-382M14.1, KYNUP2, CTD-2533G20.1, RP5-998G20.1, FAM8A6P, FAM24A, RP11-959I15.1, OR4K15, RP11-536C10.21, CICP13, KRT125P, OR6B3, RP11-314A15.3, PRR35, MED15P8, IFNA16, OR6C1, GUCY2F, RP11-1042B17.2, KCTD9P6, RP11-560G2.2,
USP17L4, ABCD1P2, RP11-59D5__B.3, MRPS15P1, CT47B1, PPIAP17, OR8K5, FOLH1B, AC018880.1, RP13-539F13.2, RPL9P15, RP11-955H22.4, RP4-669B10.6, RP11-309P22.1, CH17-184J24.1, VN1R36P, OPN1MW3, HNRNPA1P9, HSD3BP2, OR52N3P, AC018892.9, ACTL9, RP11-626K17.5, RP11-288D15.1, OR3D1P,
OR10G6, OR4F7P, RP11-589N15.1, RP11-433P17.1, RP11-365D23.4, OR2AG1, DNAJB8, OR4C15, RPL35P6, OR8K4P, CTD-2014B16.1, TMEM174, OR14C36, CEACAMP1, PSKH2, AC106883.1, TPM3P3, MTND4P27, RPSAP34, SLC22A12, USP17L24, USP17L25, USP17L26, AC092638.1, RNF152P1,
RP11-667M19.5, POU5F1P2, KRT8P26, MAPK6P4, MIOXP1, OR2F2, GOLGA8EP, RP11-372K20.1, RP11-47G4.1, POM121L3P, RP11-613E4.5, TRIM64DP, OR5B3, RP11-545E8.1, RPL19P18, RP11-445P17.5, SPRR2B, CTC-499B15.1, FAM166AP6, NUTF2P7, DUX4L33, VN1R13P, OR5BN2P, RP13-147D17.1, AC079112.1,
PRAMEF15, NTMT2, BRS3, PRAMEF22, GARIN3, VWA8P1, FEM1AP2, EI24P3, PRAMEF34P, RP11-104H15.12, GSX1, CROCCP1, OR51I2, MTND2P40, RPL5P27, SUPT20HL2, BX842568.2, NODAL, CDRT15P5, GUCY2GP, RP11-746P2.6, MTCYBP12, MTND5P35, GAS2L1P1, SLC34A1,
RP11-474L11.3, DUX4L34, MTND1P26, OR5B19P, MTND1P34, DUX4L28, RP11-409O11.3, NAMPTP2, RP11-550I24.3, RP11-696L21.2, OR8V1P, OR8A2P, GRAMD4P8, SPO11, KRT18P54, TCEAL4P1, RP11-380D15.2, TMEM89, FKBP4P1, MTCYBP21, SPATA31F2P, WIZP1, CH17-118O6.4, CTC-369M3.1, C1QBPP1,
TMPRSS11GP, LA16C-60G3.6, RP1-20N18.10, SLC25A6P5, PAWRP1, OR7G2, RP11-334E6.4, MTND4P5, RP11-583F24.4, RP13-146A14.1, RPL23AP27, CST9, ABC9-43961700F1.1, OR4C45, RP11-434H6.2, TBC1D3P6, RP11-30H9.1, ZNF541, AGGF1P7, KRTAP6-3, RP11-548K12.5, OR6C73P, CICP20, RP11-304C12.4, RP11-1113C11.2,
STRCP1, RP11-14I2.2, BPIFB6, RPS6P23, TFDP3, CTD-2272G21.1, TRIM49B, PAIP1P1, AC226150.3, XXBAC-BPG111L9.8, OR5BB1P, RP11-517P14.7, RP11-268I9.4, MOB1AP2, POM121L1P, IRX1P1, HMGN1P2, KRTAP9-12P, TMEM82, VN1R28P, AVPR1B, RP5-967N21.2, OR7E108P, RP13-644M16.1, HDGFL1
